Organism: Sus scrofa
Source: Gene Ontology annotations
Aspect: biological process
Evidence codes: IEA electronic annotation

Genes annotated directly (1):
- COLGALT1 (collagen beta(1-O)galactosyltransferase 1): involved in, IEA

GO term: protein O-linked glycosylation via galactose
A glycoprotein biosynthetic process starting with the covalent linkage of galactose via a beta-glycosidic bond to the oxygen atom of the hydroxyl group of a hydroxyproline, a hydroxylysine, a serine or a threonine in a protein, which can be further elongated with the sequential addition of sugar units resulting in the formation of a protein O-linked glycan. Hydroxylysine modification occurs in the endoplasmic reticulum and is predominantly found in collagen. Hydroxyproline modification occurs in the Golgi and is found only in plant proteins.
Identifier: GO:0180062
Parent terms: is a protein O-linked glycosylation
